# PAX2

Organism: Homo sapiens
Source: Harmonizome dataset JASPAR Predicted Human Transcription Factor Targets 2025
Set type: transcription factor
Association: target gene-transcription factor associations predicted using known transcription factor binding site motifs
Measurement: association by computational motif search

paired box 2. PAX2 encodes paired box gene 2, one of many human homologues of the Drosophila melanogaster gene prd. The central feature of this transcription factor gene family is the conserved DNA-binding paired box domain. PAX2 is believed to be a target of transcriptional supression by the tumor suppressor gene WT1. Mutations within PAX2 have been shown to result in optic nerve colobomas and renal hypoplasia. Alternative splicing of this gene results in multiple transcript variants. [provided by RefSeq, Dec 2014] (NCBI Entrez Gene Database, 5076)

Genes (2500):
H4C15, NPHP3, PTTG1IP, SYCE3, ZNF367, PRR20E, PINX1, ZMYND12, POTEB3, AZIN2, BRMS1L, PPP1R15A, NIT1, PFDN2, TRAPPC10, FAM174C, TTBK1, SLC25A6, PPCS, TPGS1, MED29, SFRP2, SND1, ANKHD1, ATP9B,
SEPTIN7, SPMAP1, SEC14L5, ENSA, WDR53, ZNF695, CSGALNACT2, VPS37B, MRPS34, ZNF254, CHST2, SPPL2A, PHF7, ESRP2, CTHRC1, LSM14B, CAPN15, PSMB5, CEP290, TMTC3, MRGPRX2, MRTO4, GPRC5C, BORA, MZT1,
NHSL1, PSMD3, H2AC11, RPS10, DUSP14, PPP5C, BRAF, ASMT, SEC61G, PIK3CB, SOX10, USP48, PAF1, PKN1, LILRA6, COLEC11, PUS1, TIMM23B, CHTOP, VCP, BMP2K, MIMS1, RNMT, OPHN1, ADSS1,
RHBDL3, SULT4A1, ITPKC, NME6, UXT, AFG3L2, VAMP7, ANKHD1-EIF4EBP3, PRRG1, DYNC2I2, APOL6, FKBPL, PLCD3, SSU72, TMEM42, BMF, BTBD3, FBXO3, NINJ1, MAGI1, RRP1B, CSGALNACT1, HNRNPL, FAM236C, TEX30,
SUPT20HL2, NDUFB7, ACTR5, AKIRIN2, GALNT11, WIPI2, CORO7-PAM16, MLST8, MOCS1, RELB, AMZ1, TNS2, GLOD4, MRM3, FBL, CD99, ARMC9, SNRPF, SERPINB6, TMEM86B, EFHD1, DCAF12L1, MAVS, EDARADD, TMEM205,
MICB, NFE2L2, PCDH10, NAT16, HSD11B2, PARP6, DUSP5, UQCRFS1, AQP3, TRIM47, KCTD8, FAM114A2, MFAP3, CDK5R2, EIF2B2, PAG1, IGF1R, IFNL4, NETO1, NRG2, ZNF181, AQP5, USP9X, OLA1, NR1H2,
ADRA1A, PYCR3, PLCXD2, TBC1D22A, PRR5, ABHD1, QTGAL, OSBPL1A, PCDHA12, H2AC19, ANKRD27, GGNBP2, KCNAB3, DEPDC5, EMC1, NRDE2, MGLL, MRPL19, AGPAT2, TMEM50B, ZNF597, NAAA, FAM47E-STBD1, FBH1, MEX3D,
PTCH1, LRPPRC, MTDH, H3C13, AIFM2, SLC71A1, MIS18A, ARHGAP8, MEPCE, MPV17L2, TOGARAM1, LRRC45, RAPH1, MYO1E, RPP14, HTD2, SBDS, LAMP1, ARL17B, RILPL1, MED20, PCNT, KCNK12, DCAF4L1, SMIM15,
JKAMP, L3HYPDH, SNX1, MMAB, CHI3L1, CLBA1, CALM3, ZNF526, FAM163B, PSMB3, PCGF2, RPS10-NUDT3, GRIN2B, FAM32A, TM9SF4, SCFD1, RBM18, RPL14, CLCN6, HSPA1L, ANAPC11, CSTB, COX4I2, SLC35F2, RAB39A,
GABPB2, CDC42SE1, GALNS, TREML2, AGPAT3, ALG11, SDR16C5, PGAM4, ADAM29, TTPA, MIPEP, MAP3K15, RIC8B, PHAX, MCC, LY75-CD302, AK5, TTC17, TXNDC11, SMKR1, DIABLO, ZNF723, UQCRB, YTHDC1, MON2,
MIB2, CENATAC, NSMF, CCNI, SPDYE18, PIERCE1, PXMP2, DYRK3, GALNTL6, SLIT3, PRPF3, H2AZ2, REEP4, CDH15, RBBP7, ECH1, UMAD1, UBE2V2, TMEM267, STARD7, BEND3, ARIH1, SYT10, ATXN3, SMIM10L2B,
LRRC38, DESI2, ZSCAN12, GNA12, SLC26A2, ZNF511-PRAP1, ARRB1, DEUP1, CHRAC1, CYBA, ATP6V1B2, ZNF267, SHOC1, KASH5, TMEM35A, EXOSC10, PLPP6, YPEL4, NECTIN2, OR10S1, TET3, INKA2, TIMM23, PTK6, TRIM45,
MYLK2, STX1A, HEBP1, RNPEPL1, RCCD1, SRGAP1, ANAPC1, HMGCS1, GCDH, LEPROT, SIGLEC9, PPP2R5C, KIF2A, GBA1, OLFML2B, OGFOD3, ARFGEF1, GOLGA8R, GOLGA8O, NAPSA, GART, SON, FRG1, TP53RK, NRL,
CALB1, HEATR5B, GPATCH11, TRAP1, KCTD11, TRIM62, RHOB, ERN2, SATB1, ZNF606, TELO2, GALNT9, CNPY2, USP15, DUS3L, MDH1, JMJD8, MTMR3, HIBADH, MLC1, KIF13A, EGFL7, TMEM254, AURKA, CSTF1,
TMPRSS7, GATD1, ZNF875, NDUFB1, ADRB3, RING1, NPIPA8, TMEM45B, CSNK1G2, FASTKD5, PRDM1, DTD2, TSLIG3C, PPP1CB, AGO3, RUFY4, CHSY3, S100A13, KCNJ6, TMEM178B, PIGM, RPS6KB1, WDR45B, TTC16, ZMAT5,
RPAIN, SBK3, NEUROG2, COLGALT1, NAIF1, SLC25A25, HROB, INSL6, GGA3, LRRC59, GEMIN8, DNAAF2, CENPU, ZNF541, DEFB107B, GSTZ1, POMT2, MARCHF10, NIFK, ABCA2, ACTA2, PDIA3, LHX3, FBXO40, MOCOS,
PAX2, TCHP, DLG1, USP5, SHISA7, ILRUN, GPN2, ANAPC2, UBL3, TRIM7, ZNF593, KLF10, SGSH, GNAT1, PI4K2A, ZNF625, NCAPG, ACSL6, TRIM73, UBR1, MAP1LC3A, SERBP1, ARHGAP19, TPSAB1, FAM43A,
LTB4R, CIDEB, RAB3D, MAPK1IP1L, NR4A3, CDC5L, ELOVL5, FOXO4, RPS17, DDX55, CD300C, POLA2, CLDN22, MRPL20, HNRNPH1, XPNPEP1, KAT5, ASB6, LIAS, RPL9, GRPEL1, COX14, MARCO, LMLN, DRC9,
MAP4, SYCP2, GAL3ST3, ZFP41, TSSK2, PHC3, ANXA8L1, HP1BP3, NOP58, WAC, HENMT1, DYNC1LI1, INTS7, DTL, CCDC174, BLTP1, ENO2, ACO2, PPP1R14A, ZNF559-ZNF177, STX16, CNBP, TMED7-TICAM2, TBC1D13, ZNF317,
GRN, LONRF2, RNASEH2A, UPF3A, IL24, DNAJA3, ABCG8, SLC25A3, PLA2G3, SGK3, EXOC1L, COX6B2, ZIK1, MAN1A1, PTPRK, MED26, KREMEN2, DCAKD, ACTL7A, COL2A1, SIGLEC7, SOX12, SLC25A51, TIAL1, EYA3,
PTK2, NAP1L4, KRT80, NUDT2, EEF2, AGA, TRIM35, PTK2B, SLC6A11, ALDH1B1, CAPNS1, RTL8B, HERC6, WNT7B, ODAD1, FURIN, LGI2, PRP4K, GDNF, ZNF543, ATP6V1H, MTO1, CGAS, SEZ6, CHCT1,
HAUS1, ATP5F1A, RPL3, TMEM129, ZNF563, FAM169A, CYP2W1, ZNF638, SOBP, QRFPR, NUP98, PGAP2, PAFAH1B2, DPEP3, MYOCOS, SYPL1, GNPDA2, DFFA, RIPOR1, IPO11, AKAP5, UCN, RPL7, LCLAT1, VKORC1L1,
KCNJ10, MRPS31, HECTD1, FBXO31, RTL8A, PPFIBP2, GPRIN1, PSMB10, SZT2, NRSN2, RCHY1, B3GNT5, RICTOR, ZNF416, GOLGA8M, RGS6, DIMT1, FOXD4, SCAF1, RTN4RL1, CYP7B1, MROH8, TCL1A, AURKB, PHRF1,
CDKL4, OXLD1, CCDC137, NUP54, KIAA0825, TMEM215, ZNF652, THAP8, TOLLIP, SNN, TMEM170B, SHISA8, TBC1D9B, PSMD1, DNAJC3, PTPRA, AVPR1B, SLC25A2, DKC1, PWP1, WDR93, SEMA7A, AMOT, CLTCL1, SLC2A4RG,
ID4, BEX2, NLRP1, CRYBB3, USP24, CFAP44, SLC12A2, LRRC1, PRMT3, DCTD, PPP1R3D, LHFPL3, NDFIP2, SBF2, ZNF883, DDIT4, USP3, TRA2A, OXCT2, KDM6B, NOP2, NME2, MEIOC, NFATC1, SEPTIN4,
ZNF701, PIP4P1, MEF2D, CAV3, CILP2, SLC6A12, GAD2, IHH, RGS9BP, ILF3, TSEN15, C2CD3, USP6, SLC4A10, ANKRD35, ACIN1, PPIL2, HSPA9, ZAR1L, CC2D1B, ANKRD16, SRD5A1, NSUN2, SLC25A39, MCCD1,
SLC36A3, PPY, OR14L1, SMN2, SMN1, ZNRF3, AP5B1, ZBTB7A, PTPMT1, MUSK, GLMN, CNRIP1, KCNK5, SNX32, CHORDC1, UBXN1, BYSL, ABCB9, ADCY7, RGS12, MARCHF6, TMX4, KRTAP2-3, EPN2, PTPN12,
NPIPA6, MAGOHB, PPP2R2C, OSGIN2, SPATA2, ING3, EME2, DUSP28, RAB29, CAPN10, DNAJC27, FAM25G, FLII, DLST, FBXO45, NR4A2, RIMKLA, PHYHIP, TMEM185A, CERT1, RXRA, GALNT15, FZD9, SLC9A5, CHMP4B,
COL20A1, ABCC10, KRTAP2-2, MEIOSIN, ATP2B3, ARPC4-TTLL3, ZNF891, LDLR, KRTAP10-10, BCAT2, CTU1, LMX1B, SMTNL1, EPHA8, MAPK10, CCDC90B, CMC4, DUSP12, SCRIB, GLTPD2, CCDC97, SLC45A1, CRKL, IL10RA, MCRIP2,
CBLN4, DNAI2, DAO, USP25, DCDC2, WNT4, CCN4, SLC7A6OS, PRMT7, EXOC3L1, MTUS1, MKKS, THSD8, EMX1, SLC5A8, EN2, RASA3, BMPR1A, ITGB2, ATF5, IFNGR2, NXPH2, TUBGCP6, PM20D1, OXNAD1,
LIPT2-AS1, RNASEH2C, HDAC4, SHCBP1L, AGPS, NUDT3, PRR27, TBC1D15, RNF130, MMP12, SRSF6, ERICH6, SUPT16H, NAA60, IFFO1, USP36, HSPA1A, OGFOD1, ATP5ME, TCF25, CLSTN2, MTHFR, STAG3, SYN1, PDZRN3,
ITGA10, CIAO2A, GTF2H5, SERAC1, CENPVL3, CENPVL2, CUL2, ACHE, FBN1, ACTG1, PRR14, EIF3L, ASCL2, ZNF219, NDUFAB1, RUSC2, UBE2J2, DENND6A, RGMA, ADAM17, NMI, ZNF682, HOATZ, UAP1L1, MTSS1,
PRDX2, AADAC, ARPC1A, COMTD1, KIAA1671, TBX6, VAMP2, ZNF763, SNRK, STMND1, TUBGCP5, STOX1, ELMO1, TRIM4, NLRP3, TRIM11, MYCT1, S1PR4, ALG2, SEC61B, ONECUT3, IRAK1, CMYA5, H2BC18, CASP6,
ILKAP, OR8J2, ESAM, FGFR4, POTEC, TRABD2B, RORA, FSIP2, CDC27, PRKCSH, LILRB2, TRAF3, KLHL7, SECISBP2, ZNF34, RCAN1, EMP2, ACRBP, ZDHHC23, ETV3, FZR1, NEURL4, DZIP1, EIF3E, EMC2,
MRPL23, MOGAT1, DDX28, FSCN1, MMRN2, DGLUCY, RBM42, RPS6KA5, BEGAIN, SSBP4, MAP4K2, CLTRN, PROC, VPS29, AFAP1, LMBR1, DNAH9, LUZP2, RRP12, DPY19L4, CACNA2D1, EID3, TTC1, CD2AP, SOX18,
MPST, ACD, VPS25, IFIH1, GCA, CD6, PSMA7, ZNF10, SPTBN1, SAR1A, AK1, MBLAC1, PRKAR2B, STING1, WASL, ABHD18, IQGAP3, A1BG, DDX49, COPE, SLC16A3, MATCAP1, KLHL27, MMD, CENPX,
RIPK3, ATP7B, RMDN3, STK39, KCNIP4, BARX1, SPDEF, FSCN2, SENP3, CFAP69, PNPLA6, SF3B5, NR2F6, BMP8B, OPN1MW3, GOLGB1, H3C7, MAGEC1, PLK3, GM2A, TOMM40, TSTD1, TLE3, RBFOX3, DIRAS2,
PRPH2, PLSCR4, YWHAZ, BOLA2B, PPP6C, ANKS1A, TAF11, VPS37C, SPAM1, ERBB3, RCC1L, FITM2, IL22RA2, REG1A, XPR1, BCL2L1, NWD1, PLEKHF1, ANKRD2, BTAF1, PLEKHH3, TRAF7, AQP4, PWWP2A, SHPRH,
UFM1, PLA2G7, CDK9, TMEM132C, ZNF581, ZNF580, XBP1, NDP, SSH2, CLEC14A, SLC4A7, IL9R, ARID3B, IFNGR1, ERCC2, TEDDM1, TAF5, ARSD, CXCL2, LRIF1, GPR26, TACR1, PDE6B, KLHL14, SMG9,
ZNF655, RTN4R, RRM2, LMBRD2, LNC-LBCS, BTBD6, PDK3, TMEM237, SERINC3, PPP1R10, PGAP3, LRRC7, ACAD8, PLXND1, SLC35E1, GTF2IRD2B, SLC25A37, PDZD7, SCAF4, MYZAP, LRRC10B, PRR13, ITGA1, PELO, ARG2,
REXO1, MAPK9, PDCD2, RSL24D1, DCAF15, PRXL2C, CCNY, POLG2, ELOA2, ETV1, CCNA2, CLEC18B, DDB2, CEP20, NXF2, SCLY, IGFL4, RAD23A, PLAC1, RAD54L, IWS1, ZNF133, NSUN3, GHR, EPB41L4A,
ARHGEF16, DNAJC16, CCDC14, RNF168, BHLHE40, IFNL1, CYLD, DENND4A, INTS6L, FYCO1, SRSF1, SLAMF1, OSBPL8, NUDT14, DBNDD2, ZNF865, GPHN, H2AX, SCAMP2, AHCY, BIRC2, SLC35F5, CLCN3, NEK1, MAPKAPK5,
CD207, RND2, AMN1, RWDD1, LBX2, OSTF1, NMRK1, SRRM2, CAB39L, SEPTIN8, ZNF213, HMGN1, PHOSPHO2, CFAP210, DEFB130A, DEFB130B, SSTR3, CDH24, NR1D1, SLC27A6, MARCHF11, KPNA6, SLC30A1, NT5C2, EIF3D,
TGIF2-RAB5IF, S100A7, GNG4, NUBP2, PPIP5K1, FNTA, RTEL1, STMN3, DHRS4L2, FTMT, METTL13, FAHD2B, ZFPM1, MAGI2, TNS4, P2RY8, REG3A, PHKA1, ANKRD18A, DPRX, GPX1, AKAP8L, SLC25A45, MPV17L, CCNB3,
ATP8B1, ATP5IF1, FAM246A, IFT57, TBC1D16, UBE3A, CARHSP1, RAB41, NAV1, PEG10, SGCE, NDUFS2, MYBL2, PDZD2, URB1, GDF7, MPND, PTCRA, ADH5, TRIM43B, ENAH, IZUMO1, SARS2, DGAT2, PDLIM3,
GMPR, GATA5, CXCL16, MIER2, SSNA1, PDE12, CLDND1, ATP2C1, LGALS9, PIK3R6, GRHL1, SPATA31G1, RAB2A, CORO2B, DEAF1, ANKRD37, PACC1, RBM34, RBM3, KLHL5, SLC25A35, RDH11, PHF10, FKBP14, SF3A3,
ZNF136, TMUB1, POLE, CRTAC1, ZNF672, MNX1, MRPS7, ST7L, BMP8A, NDEL1, SEC31B, NLRP2, MMS19, SEPTIN1, TAFAZZIN, RPS12, ADGRE5, OSER1, SIRT4, IFT70A, ZNF442, INSM2, CLDN8, OR51E2, OR51C1,
SDR39U1, METAP2, VPS26C, DHDH, ERI1, FRMPD4, CSTPP1, IPO7, ZNF84, PPP6R3, LRP11, TSPAN4, SLC22A4, PUDP, ASCL5, EXO1, FIZ1, ZNF189, MRPL50, HPS3, ADCK1, PSIP1, MAP6, THBD, TEX9,
BLOC1S6, COPZ2, SFMBT1, KLK2, SIPA1L2, IL12RB1, STK11, MSANTD3-TMEFF1, NKPD1, TUSC1, PPIAL4A, PANK2, MBTD1, ABCG2, TSLIG3A, CCNQ, WDR18, RNF103-CHMP3, HSF2BP, ACSL4, OSBPL10, THAP12, GVQW3, ZNF433, KLF14,
TGIF2LX, CPNE7, MID1IP1, ZNF417, LARP7, ZGRF1, ATP5MC3, KISS1R, WDR6, STAT4, GOLT1A, BID, NPPC, KIF27, METRNL, PRR18, TMEM192, SH3GL2, NAE1, GOLGA6L24, TINF2, TPRA1, KDM2B, GPNMB, KCNA5,
NKX2-6, CEP250, CRLF2, SPRR1A, FGF8, PAGR1, DBN1, ATCAY, APIP, STYXL2, YPEL1, BEST2, RHBDL1, STPG1, FEZF2, POPDC3, ELMOD3, SHC3, PTPN21, COX17, NABP1, FADD, CDC25B, CENPB, CBFA2T2,
PPP4C, FAM199X, TRIM55, COX6A1, CYFIP1, KCNH8, PPP1R21, DCP2, SPTLC1, PIGG, ZNF721, FMC1-LUC7L2, ZDHHC3, ANKRD52, TSPAN18, E2F8, LONRF1, TMEM106B, UBLCP1, IARS1, SLTM, SERPINB8, ARHGEF17, CDC25A, AGAP1,
ATP2A1, MRPL37, SLC22A14, HOOK2, DEFB1, BARD1, METAP1, ECSIT, MTG1, ST3GAL4, FBXL4, CISH, TBC1D8B, ZNF559, BTG1, RBM23, RTL8C, H1-10, YIPF6, NAA40, RNF24, SKIL, ZNF142, FAM90A17, FAM90A16,
FAM90A9, FAM90A8, FAM90A18, DPY19L3, SRGAP2B, ETFBKMT, SLN, LIMS3, HOXA13, DOHH, BRK1, COQ10A, SPECC1, PRDX3, ZNF582, KRTAP17-1, DCUN1D5, PITHD1, ARFRP1, PDCD2L, FNDC10, CCDC142, CCN6, BMS1, ABCC5,
SNPH, RNF187, ENC1, RPL12, LRSAM1, KPNA5, WNT3, WNT9B, TIMMDC1, PXDNL, VPS72, PFKFB3, GMEB1, NUTM1, NOP10, SMIM10, CPT1A, EGF, AAMP, TNRC6C, CHCHD4, TMEM43, DRD5, NDUFB8, UNC13A,
DHRS11, LENEP, CYB5R3, AP2A1, PRKAB2, CERS1, INPP5K, TMPRSS4, VRK1, AKR1E2, OBP2B, CDCP2, PRSS3, MAD2L1, PTDSS2, HACE1, DMTF1, RPL27A, TRIM66, SOX30, ASRGL1, RPL17-C18orf32, GDPD1, RASL10B, JUND,
CALHM1, MAMLD1, SETX, ACADM, STXBP5L, ZSCAN9, XXYLT1, GUCY2D, SHLD1, MTFMT, UBE2E2, MKI67, HECA, EVA1A, SOCS4, SMIM7, TMEM38A, ALOX15B, MRPS23, ZNF790, TOMM5, LAGE3, CTNNAL1, ZBTB37, GGT1,
KIF6, OR1J2, TBC1D24, WNT10A, LILRA5, RIGI, RIOX2, FCF1, AREL1, CAPRIN1, HLA-B, PEAR1, BUD13, TUBGCP3, OR2T3, CYP4B1, SNURF, CLCN2, CCT5, ATPSCKMT, SH3BGRL3, EIF2B3, PDZD8, MYOF, PTOV1,
FBXL6, GFPT2, MRPL48, PPP1R18, MXRA7, CSP2, ZNF596, SLC20A1, SMAP1, PLEKHA2, TUT4, CDK20, ZMYND10, DENND2A, PPIA, SH2D3A, FBXO34, BCL2L13, PDE8A, PTPRG, PYDC1, ENKUR, F2R, MDK, CFAP300,
TMEM50A, RSRP1, RIMKLB, PSMA3, DNAJB13, INKA1, CH25H, NCF1, USP42, BPY2C, DCAF16, SFT2D1, MRPS35, DPH5, TOB2, SYCE2, NUP188, DOLK, MUC2, DCAF1, NEU3, RNF139, RBMXL1, KYAT3, BET1,
COPS8, CD300LF, CYB561A3, APOBEC3G, NF2, OR6B2, ARHGEF5, CBX3, TPT1, MAP1LC3B, NBPF15, DPP9, GABRE, EPB41L2, POU3F4, POGZ, MLANA, DHX30, UTP25, RAI1, SNX14, TPMT, TSC22D2, PLSCR1, IRX4,
SRRM5, MRPL53, TNPO2, NKX1-1, DNAH12, TUBD1, SLC5A11, PDXP, ULK4, NPM1, DIP2A, RETREG2, EIF4G3, VCF1, TACO1, ADAP1, PDCD5, MSTN, CALHM3, USP32, EPHB2, TFDP2, WNT7A, PARD6B, PABPN1,
HILPDA, ZNF536, NKIRAS1, TRMT9B, RCAN3, OXER1, OTUD7A, SEC62, ADGRG6, OLFM1, GRM5, CDC14C, CAMK2D, RAB8B, EZH2, WDR81, ZNF223, SAMD4B, GMFG, DDAH2, FSBP, NME8, FAM131A, MYO10, KPNA3,
ZNF728, CARS2, EIF5, ENKD1, JUP, NCAPH, FZD4, PGP, DNAH17, DGCR2, FUT9, HOXD1, ZNF687, CSAD, DSEL, ZBTB32, KLHL36, LHX8, TRIM17, INTS5, ZNF594, CORO6, WNT3A, ATE1, FPGT-TNNI3K,
MIB1, GID4, ATPAF2, CCAR2, SNX19, GDF15, TSNAXIP1, RANBP10, JOSD1, PKN2, WDR55, ATL3, INIP, ZBTB3, ODF1, BPIFB6, PJVK, ZC2HC1A, CNN1, POLD1, DHDDS, ANKRD36C, ANKRD36B, CNIH4, MED21,
GRB14, MORC4, PRKD3, SLC37A2, SPTBN4, GPR6, ZSWIM1, FAM89B, OTUB2, RDH8, CACNA1G, SIRT6, ANKRD24, NFATC2, STXBP5, CPO, PSMD4, FAM156A, PALS2, PYGM, DIPK2A, ZNF823, AP2M1, LMBRD1, PNCK,
AP3D1, DOT1L, PLBD1, SNX17, EIF2B4, SLC66A2, CHD6, DERL3, GSTM4, RIMS1, NEU4, ARHGAP23, AGR2, DENND4B, SFR1, KCNJ1, KIAA1586, B4GALNT2, ZYX, ASAH1, XAGE5, UQCR10, ZSWIM4, RAD9A, RFX2,
SLC6A16, SYF2, MAP10, DCTN6, INSRR, FGF3, SETD9, ABHD8, KDM7A, VTA1, IL21, CFP, FAM209A, YEATS2, MORF4L2, TMEM271, RBM4B, EFNB3, KHDC1L, TRMT44, CES2, CIAO2B, COLEC12, MINAR2, RTL6,
TP53INP1, MFN2, IGSF3, ADAM22, VCY1B, TENT4A, OR10G2, MGA, API5, MYO1D, GFY, PTH2, USP38, LCMT2, YBX3, CDKAL1, CLHC1, SULT1A1, STT3A, LZTS1, OR10J1, PRR33, ZNF816-ZNF321P, ZNF816, OVOL1,
FANCA, CAND1, LURAP1, ZNF286A, RPL31, MKRN2, POTEG, PPEF1, LSM12, TTI1, RPRD1B, MS4A8, GTSF1, UCK1, VPS53, NEUROG1, PGGHG, CLDN18, KDM2A, ANAPC10, ATOX1, GHSR, VPS13A, NBPF10, TUBB,
GNB3, ZC3H3, CEP192, CPNE2, POTEM, METTL24, ROBO4, CDCA2, YJEFN3, MAPRE1, PPP1R7, LAMC3, GOLGA8A, SLC25A17, SNRPE, EIF4EBP1, VRK3, EXOC1, CASTOR1, TRIM59, ALOXE3, UBE3D, SUN2, DNAL4, MYO9B,
HAUS8, BAX, TAOK2, SPATA6, SACK1D, MRPL13, USP4, PIH1D2, NKAPD1, NOMO2, FGF11, TRIM26, MT1F, ALKBH5, FAM135B, RIOK3, EXOSC3, PCOLCE2, RARS2, ORC3, DBT, TAF12, YRDC, USP13, RBM15B,
ASCC3, CBX2, TMEM14A, RFTN1, TMIE, NGFR, SVOP, CHST12, FKBP1C, LRP3, RNF224, CDK5RAP1, PCK1, TMEM245, GTF3C3, LRFN4, IL2RG, SPTSSB, SULT1A2, SOCS3, ALKAL1, PRKCQ, SPART, KIF11, IDE,
SEC24C, FXN, LEFTY1, TRAIP, DDX42, NHERF4, FOXD4L6, POU5F1, RAET1L, NOX3, TAC4, PARG, STIP1, SAMD10, FSTL4, METTL14, LPIN1, SPMIP4, YDJC, NFE2, COPZ1, IQGAP1, ZNF616, MOBP, FBXO48,
APLF, CHRNB4, VDAC2, RAD18, CES4A, BHMT, HABP2, MDFI, TRIM69, ZNF764, VEZT, ARHGEF11, NTHL1, TULP4, PIK3R5, IER3IP1, ELOVL4, CCSAP, CCNB2, IGFALS, HYAL2, FAM246B, ASTN2, MRAP, PSMD9,
FRAT2, PON1, TAF8, CCND3, CUBN, CRACDL, MTFP1, HOXA1, VCF2, NPNT, PTPRN2, FILIP1, DPF1, IP6K1, POLM, ITIH5, TRIM65, GLT8D1, GINM1, GLYR1, EGR3, AKR7A3, GREB1L, MAP3K7, PREB,
OR13C8, MED11, DAAM1, HS3ST2, ARHGAP32, TARBP2, DDX54, SDHAF3, ABHD6, LANCL2, NOTCH2NLB, RAD51C, TROAP, PEX11A, ENO1, ANKRD29, SERGEF, SOAT2, ECHDC2, ERLIN2, TRIM23, RASGEF1C, FRY, POLR2L, MRPS18B,
PURB, UROC1, RRM1, SPATA32, ENTREP1, STK25, CYP26A1, COX19, RHEX, RALGAPA2, LINGO2, PRR9, TBC1D2B, SH2D7, PABPC1L, ZNF335, ANKRD40CL, WFDC1, SLC5A6, RAB1A, ST6GALNAC3, SELENOS, SLC25A23, UPP2, ZNF765,
CIMIP2C, ERI3, CFAP119, ADRB1, IGSF8, RBM15, SNAP25, MUC12, RUNDC3B, ZNF813, MAFK, ANG, RNASE4, H1-8, RAPGEF6, TRPV3, PSAT1, SLC16A11, TRAF4, USP33, KDM4E, VAX2, CARNMT1, BCAS3, MSN,
C1QTNF9, EMILIN2, EPHA4, CA5A, RALGAPB, IBA57, SUPT20HL1, RAPGEF5, SCML1, SYNDIG1, PNN, ADAMTS19, NQO2, DCHS2, TMEM92, MEI4, ZBTB45, SFTA2, TRAPPC12, CCNG2, RNF138, NXF2B, UFSP2, UVSSA, DNAAF9,
ADAM10, NSUN7, NTAN1, NEMF, PCYOX1L, MADCAM1, TMIGD2, ALDOB, CHRFAM7A, GTF3C1, KATNIP, CTBS, PRSS23, SYNGR2, UBE2I, SUPT5H, RPS16, RRN3, PPP4R3B, RBMX, PWP2, IMPACT, TRMT61B, MN1, CCDC116,
TCERG1L, STRN, COX7B2, PLEKHG1, PSMC3IP, CC2D1A, SAFB2, FLNB, ARL8A, GPR37L1, BHLHE23, ABHD14A, CCDC190, CCND1, GRSF1, PERP, SCYGR2, RASAL1, CALHM2, YARS1, RSPH3, TMPRSS11B, VHL, SEC24B, ETV7,
CLDN34, FAM117A, KAT7, ZNF639, PLEKHN1, GAPDH, MRPS24, SH3D19, TMEM263, NICN1, LAMTOR5, UBTD2, GJC3, ZNF57, TGIF2LY, KCND2, WLS, ZNF846, METTL26, ECHS1, MPPED1, ABTB1, JPH4, NR0B1, NALF2,
COX7A2L, MEOX2, INAFM1, KANSL1, PRTG, CFTR, TRIM67, CLCN7, MYL2, EIF2B5, PLIN2, RNFT1, PTPRR, HBEGF, FOXO1, PDF, TESK2, ZNF668, HPGD, NOAZFP, KIFC1, GPR82, TOM1L2, ZXDC, RPS7,
MYO6, MIEF2, PLD5, NT5DC2, LENG9, NBPF26, MAP3K4-AS1, ZFP36L2, CLUL1, SLC25A31, MYH2, VMA22, ATP11C, PGA5, SLF2, PIR, BZW2, ALMS1, MYL6, GALNTL5, CYB5R5, CDCA3, PRRC1, CDT1, ZNF540,
PEF1, ZKSCAN5, SLC45A3, SLC35C1, BBX, RRP7A, AASDH, PRDM15, TMEM203, NDOR1, TAF10, HOXB8, ARRDC2, RBMY1F, STOM, ASTL, ZCCHC8, CTDNEP1, GPIHBP1, EMD, UVRAG, NBEAL2, DTD1, RAP2B, SORL1,
CCBE1, RPLP0, TCHHL1, PAIP2B, TFB2M, CNST, ADARB2, CD164, BRD9, TRIP13, DCTN4, OAT, CGRRF1, KIAA0930, OTUB1, C5AR1, OR2B8, SDC3, PKIG, TTC32, HSPB8, CIDEC, TBL3, GABRD, FOXM1,
TULP3, TMEM242, C5AR2, NECAB3, TAL1, RIPK2, POM121C, GLRB, IL6ST-DT, ARHGAP35, PRPF40A, PAX9, THOP1, STPG4, DOCK3, IL3RA, IQGAP2, TCERG1, IDNK, THRB, KLRC1, DHX16, DENR, PTPN14, VMAC,
ATRN, TRA2B, SPINK7, POU2F1, FDPS, SLC35B3, ZFY, FRMD1, CLSTN1, MYCBPAP, RASSF8, EP300, FSD1L, OVCA2, RFK, RMI2, GPC2, NAXE, MCTP2, ISM1, PUS7, TMEM163, CMC1, MCPH1, GDF6,
CS, XKR8, ARHGEF7, PRDX1, UBTD1, PODXL2, RASL10A, CARD16, P4HA3, ASPDH, JOSD2, PRPSAP1, ZNRF4, OTULINL, PCSK4, REEP6, KAT6A, CPLANE1, COG5, RAB43, PTPRT, DGKQ, IDUA, RPAP2, INS-IGF2,
INS, DISC1, ERBIN, NDUFS8, HFM1, UQCC5, TOP2A, ARID2, BCL2L14, TIGD3, ANKRD44, CHRNA9, NKRF, FANCI, MISP, ZFAND6, PTPN1, L3MBTL2, CACFD1, SYNE4, MRAS, NIPSNAP2, PNMA6E, CFAP61, ABCD1,
KLHL13, RNF225, VPS37A, UBN1, SHC2, HINT2, RHCG, BICD1, UBALD1, LYPLA2, PRSS33, FUBP1, GIPC2, CD302, FOLR2, RANBP3, FOXC1, FHIP1A, PMVK, SLC26A8, BICC1, VHLL, TBC1D10A, TPI1, ADCY8,
PRR19, GYG2, KNL1, POLR3K, PRUNE2, NUP210L, EIF4E, TTC24, KRTAP5-3, RBM7, KEAP1, PIGL, TRAPPC4, RPS25, RNF34, SH2D6, UACA, CADPS2, ZFYVE27, PTGER3, ETF1, ARPIN-AP3S2, OR7G1, BCAS4, GPR158,
MTURN, H3-7, FBRS, TRIM5, OR56A3, LRIG1, NLRP14, ZNF214, FASN, CX3CL1, C2CD4D, TANGO6, GSK3A, ADRA2A, XNDC1N, MYO5B, CLDN24, SGCB, SORBS1, IL15RA, TAL2, FLVCR2, ANO6, RAB6D, TBPL1,
TJP1, MLLT3, DOCK1, SYNJ1, MBTPS1, RBAK-RBAKDN, OR8U3, PRSS21, DEFB119, GSDME, TOMM22, NAA11, AXL, RAB3IL1, GPR119, ZNF114, LRRC58, VIPR2, TPSD1, MMP28, STAU1, EZH1, CFAP92, FEM1C, CCDC124,
PCDHB11, MAMDC2, DCAF4, VPS36, LUZP4, ZBTB35, F8A1, F8A2, DRG2, ADAT1, IL34, PLEKHJ1, MYB, OLIG1, ALDOC, C1GALT1C1, B3GALNT1, CD52, CCL4, ADAT2, PEX3, WDR25, NT5C1B-RDH14, RCE1, RPN1,
SAP25, USF1, CHAC1, ZNF197, OLFM2, ELP6, RRAS, RPL22, SLC1A5, DPYSL4, UNK, CAMK1D, OTUD6B, MAP2K1, TIPIN, SNRPA1, ABHD14A-ACY1, TEAD3, PRRT4, FGF16, SRMS, MTRFR, PAQR9, GNAO1, CMC2,
PSMD8, POLI, FAM76A, DNASE1L1, LCN2, PROKR2, MAT2B, TUBG2, SART1, CCDC88B, MORC3, SNRPD2, GATAD2B, NIP7, POLL, ACCS, CEP72, CTXN2, MYEF2, SLC12A1, STON2, ABCC12, METTL4, NDC80, HOMER2,
LIME1, SALL4, P4HA2, LPCAT1, RNASE7, U2AF1, ADAMTSL4, USP22, TDRD6, ARMC1, SEBOX, CEP350, DLL1, MTCL3, APLN, C1QTNF3, MDH2, PRR5-ARHGAP8, SRRT, ZGPAT, EMP3, PHF21B, LRCH3, ZC3H12A, ATXN10,
ATP11A, PTGR3, TENT5A, SMURF1, PHLDA1, CNNM1, KALRN, LRRC8B, YY1AP1, MSTO1, CAVIN1, SH3BP5L, HPDL, CCT7, PRADC1, COQ9, CIAPIN1, CDPF1, OTX2, CMBL, DENND2D, RLIG1, TTC33, SLC25A29, RCVRN

Link: https://ncbi.nlm.nih.gov/gene/5076
